Ras protein signal transduction
Homo sapiens, Gene Ontology annotations

An intracellular signaling cassette in which a small monomeric GTPase of the Ras subfamily relays a signal.

Identifier: GO:0007265
Synonyms: Ras mediated signal transduction
Parent terms: is a small GTPase-mediated signal transduction
Aspect: biological process
Evidence codes: IBA biological aspect of ancestor; IDA direct assay; IEA electronic annotation; IEP expression pattern; IMP mutant phenotype; ISS sequence or structural similarity; NAS non-traceable author statement; TAS traceable author statement

Genes annotated directly (39):
- SOS1 (SOS Ras/Rac guanine nucleotide exchange factor 1): involved in, IDA PMID:23027131; IDA PMID:38188543; TAS PMID:8493579; IBA; 1 more
- LAT (linker for activation of T cells): involved in, IMP PMID:12646565
- RIT1 (Ras like without CAAX 1): involved in, IDA PMID:23791108; IBA
- RALA (RAS like proto-oncogene A): involved in, IMP PMID:30500825; IBA
- RGL2 (ral guanine nucleotide dissociation stimulator like 2): involved in, NAS PMID:8976381
- RIT2 (Ras like without CAAX 2): involved in, ISS (occurs in neuron; has input UniProtKB:P01139); IBA; IEA
- CCNA2 (cyclin A2): involved in, IEP PMID:9054499
- GRB2 (growth factor receptor bound protein 2): involved in, TAS PMID:8253073; IEA
- RRAS2 (RAS related 2): involved in, IDA PMID:31130282; IBA
- CDK2 (cyclin dependent kinase 2): involved in, IEP PMID:9054499
- PLCE1 (phospholipase C epsilon 1): involved in, IDA PMID:11022048; IBA
- IGF1 (insulin like growth factor 1): involved in, TAS PMID:10848592
- GRAP (GRB2 related adaptor protein): involved in, TAS PMID:8647802; IEA
- RASGRP1 (RAS guanyl releasing protein 1): involved in, TAS PMID:9582122; TAS; IBA
- RB1 (RB transcriptional corepressor 1): involved in, IEP PMID:9054499
- PLD1 (phospholipase D1): involved in, TAS PMID:10848592
- MRAS (muscle RAS oncogene homolog): involved in, TAS PMID:10446149; IMP PMID:28289718; IBA
- RASGRP2 (RAS guanyl releasing protein 2): involved in, NAS PMID:10918068; IBA
- DHCR24 (24-dehydrocholesterol reductase): involved in, IEA
- GNB1 (G protein subunit beta 1): involved in, TAS PMID:8717044
- NRAS (NRAS proto-oncogene, GTPase): involved in, IDA PMID:30712867; IBA; IEA
- RASGRP3 (RAS guanyl releasing protein 3): involved in, TAS; IBA
- PARK7 (Parkinsonism associated deglycase): involved in, TAS PMID:14662519
- HRAS (HRas proto-oncogene, GTPase): involved in, IDA PMID:23027131; IBA; IEA
- RRAS (RAS related): involved in, TAS PMID:3098437; IBA
- GRAP2 (GRB2 related adaptor protein 2): involved in, TAS PMID:9878555
- RASSF1 (Ras association domain family member 1): involved in, IDA PMID:15109305; IBA
- MAPKAPK5 (MAPK activated protein kinase 5): involved in, IDA PMID:17254968; IBA; IEA
- ADRA2A (adrenoceptor alpha 2A): involved in, TAS PMID:8226727
- TP53 (tumor protein p53): involved in, IEP PMID:9054499
- FGF2 (fibroblast growth factor 2): involved in, TAS PMID:10848592
- G3BP1 (G3BP stress granule assembly factor 1): involved in, TAS PMID:8649363
- CDKN1A (cyclin dependent kinase inhibitor 1A): involved in, IEP PMID:9054499
- CRKL (CRK like proto-oncogene, adaptor protein): involved in, TAS PMID:8798523
- KSR1 (kinase suppressor of ras 1): involved in, NAS PMID:8521512; ISS; IBA
- BRAP (BRCA1 associated protein): acts upstream of or within, IDA PMID:14724641 | involved in, IBA
- CDKN2A (cyclin dependent kinase inhibitor 2A): involved in, IEP PMID:9054499
- RAPGEF6 (Rap guanine nucleotide exchange factor 6): involved in, NAS PMID:11524421; IBA
- KRAS (KRas proto-oncogene, GTPase): involved in, IDA PMID:38188543; IBA; IEA

Genes annotated directly: involved in, ISS (4):
SHTN1, PLK2, NF1, NTN1

Genes annotated directly: involved in, IBA (24):
RAPGEF1, USP50, DOK3, RGL1, RASGRF1, DOK1, RAPGEF2, RASGEF1C, USP8, RGL3, RAPGEF5, RASGRP4, ERAS, RASGEF1B, KSR2, RALGDS, RERG, DOK2, RALB, SOS2, RGL4, RASGRF2, RSU1, RASGEF1A

Complexes and other annotated entities (2):
- GTPase KRAS - Son of sevenless homolog 1 complex: involved in, IDA PMID:38188543
- GTPase HRAS - Son of sevenless homolog 1 complex: involved in, IDA PMID:23027131
